Organism: Xenopus laevis
Source: Gene Ontology annotations
Aspect: cellular component
Evidence codes: IEA electronic annotation; IMP mutant phenotype

Genes annotated directly (1):
- adprhl1.S (ADP-ribosylhydrolase like 1 S homeolog): located in, IMP PMID:27217161; IEA

Genes annotated directly: located in, IEA (23):
- abra.L (actin binding Rho activating protein L homeolog)
- mtmr1.L (myotubularin related protein 1 L homeolog)
- mtm1.L (myotubularin 1 L homeolog)
- myh6.S (myosin, heavy chain 6, cardiac muscle, alpha S homeolog)
- tmem74b.S (transmembrane protein 74B S homeolog)
- arhgef25.S (Rho guanine nucleotide exchange factor 25 S homeolog)
- myh6.L (myosin, heavy chain 6, cardiac muscle, alpha L homeolog)
- ilk.S (integrin linked kinase S homeolog)
- myom1.L (myomesin 1 L homeolog)
- cavin4.S (caveolae associated protein 4 S homeolog)
- mtmr2.S (myotubularin related protein 2 S homeolog)
- adprhl1.L (ADP-ribosylhydrolase like 1 L homeolog)
- myom1.S (myomesin 1 S homeolog)
- sqstm1.L (sequestosome 1 L homeolog)
- mtmr12.L (myotubularin related protein 12 L homeolog)
- abra.S (actin binding Rho activating protein S homeolog)
- tcap.S (titin-cap S homeolog)
- syne1.L (spectrin repeat containing, nuclear envelope 1 L homeolog)
- mtmr2.L (myotubularin related protein 2 L homeolog)
- arhgef25.L (Rho guanine nucleotide exchange factor 25 L homeolog)
- tcap.L (titin-cap L homeolog)
- mtm1.S (myotubularin 1 S homeolog)
- lmod1.S (leiomodin 1 S homeolog)

Further genes annotated to more specific terms (60):
ankrd2.L, ankrd2.S, des.L, des.S, dst.L, fbp2.L, fkbp1a.L, frg1.L, kcnn1.S, kcnn2.L, kcnn2.S, kcnn3.L, kcnn3.S, klhl40.L, klhl40.S, ldb3.L, ldb3.S, lmod2.L, lmod2.S, lmod3.L, lmod3.S, myoz1.L, myoz1.S, myoz2.L, myoz2.S,
myoz3.L, mypn.L, mypn.S, nbr1.L, nbr1.S, nrap.L, palld.L, palld.S, parva.L, parva.S, parvb.S, pdlim1.L, pdlim1.S, pdlim3.L, pdlim3.S, rtn2.L, smn1.L, smn1.S, sptbn1.L, tnnc1.L, tnnc1.S, tnni1.2.L, tnni1.S, tnni2.L, tnni2.S,
tnni3.L, tnni3.S, tnnt1.S, tnnt2.L, tnnt3.L, tnnt3.S, trim63.L, trim63.S, unc45b.L, unc45b.S

GO term: sarcomere
The repeating unit of a myofibril in a muscle cell, composed of an array of overlapping thick and thin filaments between two adjacent Z discs.
Identifier: GO:0030017
Parent terms: is a cellular anatomical structure; part of myofibril
Child terms with annotated genes: striated muscle thin filament (12); A band (12); I band (43)
